# ARPC1A

Organism: Homo sapiens
Source: miEAA, NPInter mature

microRNAs (170):
hsa-miR-548x-3p, hsa-miR-142-3p, hsa-miR-3122, hsa-miR-1291, hsa-miR-4284, hsa-miR-513c-5p, hsa-miR-515-3p, hsa-miR-186-3p, hsa-miR-4306, hsa-miR-369-3p, hsa-miR-19a-3p, hsa-miR-1-3p, hsa-miR-141-3p, hsa-miR-320a-3p, hsa-miR-663b, hsa-miR-130b-3p, hsa-miR-338-3p, hsa-miR-511-5p, hsa-miR-26a-1-3p, hsa-miR-1206, hsa-miR-301b-3p, hsa-miR-24-2-5p, hsa-miR-769-3p, hsa-miR-758-3p, hsa-miR-138-1-3p,
hsa-miR-373-3p, hsa-miR-2115-3p, hsa-miR-760, hsa-miR-4282, hsa-miR-23b-3p, hsa-miR-147b-3p, hsa-miR-891b, hsa-miR-181a-3p, hsa-miR-34b-3p, hsa-miR-542-3p, hsa-miR-1827, hsa-miR-3138, hsa-miR-1304-5p, hsa-miR-412-3p, hsa-miR-3189-3p, hsa-miR-199b-3p, hsa-miR-4311, hsa-miR-323a-3p, hsa-miR-595, hsa-miR-297, hsa-miR-940, hsa-miR-190a-5p, hsa-miR-199a-5p, hsa-miR-3149, hsa-miR-1226-3p,
hsa-miR-613, hsa-miR-374a-3p, hsa-miR-454-3p, hsa-miR-450a-5p, hsa-miR-320d, hsa-miR-497-3p, hsa-miR-589-3p, hsa-miR-217-5p, hsa-miR-548p, hsa-miR-648, hsa-miR-193a-3p, hsa-miR-7-2-3p, hsa-miR-4308, hsa-miR-552-3p, hsa-miR-4260, hsa-miR-328-3p, hsa-miR-4325, hsa-miR-197-3p, hsa-miR-1182, hsa-miR-3169, hsa-miR-3199, hsa-miR-1268a, hsa-miR-20a-3p, hsa-miR-1204, hsa-miR-606,
hsa-miR-1276, hsa-miR-320b, hsa-miR-1253, hsa-miR-628-3p, hsa-miR-199b-5p, hsa-miR-619-3p, hsa-miR-1256, hsa-miR-200a-3p, hsa-miR-23c, hsa-miR-658, hsa-miR-30a-3p, hsa-miR-133b, hsa-miR-130a-3p, hsa-miR-320e, hsa-miR-450a-1-3p, hsa-miR-26a-2-3p, hsa-miR-1248, hsa-miR-1250-5p, hsa-miR-1273c, hsa-miR-583, hsa-miR-10a-3p, hsa-miR-5688, hsa-miR-587, hsa-miR-759, hsa-miR-762,
hsa-miR-548e-3p, hsa-miR-605-5p, hsa-miR-570-3p, hsa-miR-499a-3p, hsa-miR-455-3p, hsa-miR-4287, hsa-miR-576-3p, hsa-miR-125a-3p, hsa-miR-548q, hsa-miR-133a-3p, hsa-miR-4274, hsa-miR-432-3p, hsa-miR-302a-3p, hsa-miR-19b-1-5p, hsa-miR-23a-3p, hsa-miR-9-3p, hsa-miR-548f-3p, hsa-miR-374b-3p, hsa-miR-182-3p, hsa-miR-601, hsa-miR-532-3p, hsa-miR-590-3p, hsa-miR-629-3p, hsa-miR-548k, hsa-miR-495-3p,
hsa-miR-30e-3p, hsa-miR-25-3p, hsa-miR-890, hsa-miR-335-3p, hsa-miR-324-3p, hsa-miR-641, hsa-miR-206, hsa-miR-30d-3p, hsa-miR-1913, hsa-miR-3119, hsa-miR-711, hsa-miR-22-3p, hsa-miR-2052, hsa-miR-339-3p, hsa-miR-3123, hsa-miR-190b-5p, hsa-miR-103a-2-5p, hsa-miR-127-3p, hsa-miR-1287-5p, hsa-miR-4295, hsa-miR-3121-3p, hsa-miR-7-1-3p, hsa-miR-10b-3p, hsa-miR-301a-3p, hsa-miR-320c,
hsa-miR-548a-3p, hsa-miR-3129-5p, hsa-miR-199a-3p, hsa-miR-449c-3p, hsa-miR-493-3p, hsa-miR-19b-2-5p, hsa-miR-626, hsa-miR-3666, hsa-miR-548d-3p, hsa-miR-612, hsa-miR-556-3p, hsa-miR-512-3p, hsa-miR-185-3p, hsa-miR-3065-3p, hsa-miR-4329, hsa-miR-4302, hsa-miR-892b, hsa-miR-519e-3p, hsa-miR-149-3p, hsa-miR-574-3p
